Organism: Dictyostelium discoideum
Source: Gene Ontology annotations
Aspect: biological process
Evidence codes: IDA direct assay; IMP mutant phenotype

Genes annotated directly (2):
- cmfA (conditioned medium factor): involved in, IDA PMID:1663029
- rzpA (RING/leucine zipper protein): acts upstream of or within, IMP (occurs in DDANAT:0000406) PMID:9102307

Further genes annotated to more specific terms (8):
- dimA (hypothetical protein)
- gtaG (GATA zinc finger domain-containing protein 7)
- pldB (phospholipase D1)
- cnbA (CaM-dependent protein phosphatase, regulatory subunit)
- dimB (hypothetical protein)
- psiA (PA14 domain-containing protein)
- lkb1 (CAMKL family protein kinase)
- DDB_G0283453 (hypothetical protein)

GO term: positive regulation of cell differentiation
Any process that activates or increases the frequency, rate or extent of cell differentiation.
Identifier: GO:0045597
Synonyms: up regulation of cell differentiation; up-regulation of cell differentiation; upregulation of cell differentiation
Parent terms: is a regulation of cell differentiation; is a positive regulation of cellular process; is a positive regulation of developmental process
Regulates: positively regulates cell differentiation
Child terms with annotated genes: positive regulation of sorocarp stalk cell differentiation (5); positive regulation of sorocarp spore cell differentiation (3)
